GOBP_NEGATIVE_REGULATION_OF_LIPID_CATABOLIC_PROCESS
Homo sapiens, MSigDB 2026.2.Hs, GO biological process

negative regulation of lipid catabolic process

Exact source: GO:0050995

Members (28):
- ACACB (acetyl-CoA carboxylase beta)
- ADORA1 (adenosine A1 receptor)
- ADRA2A (adrenoceptor alpha 2A)
- AKT1 (AKT serine/threonine kinase 1)
- ALK (ALK receptor tyrosine kinase)
- APOA2 (apolipoprotein A2)
- APOC1 (apolipoprotein C1)
- APOC3 (apolipoprotein C3)
- BSCL2 (BSCL2 lipid droplet biogenesis associated, seipin)
- C1QTNF5 (C1q and TNF related 5)
- CIDEA (cell death inducing DFFA like effector a)
- CIDEC (cell death inducing DFFA like effector c)
- ENDOU (endonuclease, poly(U) specific)
- ETFBKMT (electron transfer flavoprotein subunit beta lysine methyltransferase)
- GPLD1 (glycosylphosphatidylinositol specific phospholipase D1)
- HCAR1 (hydroxycarboxylic acid receptor 1)
- HCAR2 (hydroxycarboxylic acid receptor 2)
- HCAR3 (hydroxycarboxylic acid receptor 3)
- IL1B (interleukin 1 beta)
- INS (insulin)
- MFSD2A (MFSD2 lysolipid transporter A, lysophospholipid)
- PAK4 (p21 (RAC1) activated kinase 4)
- PDE3B (phosphodiesterase 3B)
- PLIN1 (perilipin 1)
- PLIN5 (perilipin 5)
- PRKAA1 (protein kinase AMP-activated catalytic subunit alpha 1)
- SORL1 (sortilin related receptor 1)
- TNF (tumor necrosis factor)
